# negative regulation of cellular extravasation

Organism: Sus scrofa
Source: Gene Ontology annotations
Aspect: biological process
Evidence codes: IEA electronic annotation

Any process that stops, prevents, or reduces the frequency, rate, or extent of cellular extravasation.

Genes annotated directly (2):
- IL27RA (interleukin 27 receptor subunit alpha): involved in, IEA
- BCR (BCR activator of RhoGEF and GTPase): involved in, IEA

Further genes annotated to more specific terms (4):
- CCL28 (C-C motif chemokine ligand 28)
- PTGER4 (prostaglandin E receptor 4)
- CCL25 (C-C motif chemokine ligand 25)
- CXCL12 (C-X-C motif chemokine ligand 12)

Identifier: GO:0002692
Synonyms: down regulation of cellular extravasation; down-regulation of cellular extravasation; downregulation of cellular extravasation
Parent terms: is a negative regulation of leukocyte migration; is a regulation of cellular extravasation
Regulates: negatively regulates cellular extravasation
Child terms with annotated genes: negative regulation of leukocyte tethering or rolling (3); negative regulation of T cell extravasation (1); negative regulation of eosinophil extravasation (1)
